# MicroRNA MIR146 family (MIR146)

Organism: Homo sapiens
Source: HGNC gene groups

miR-146 is a family of microRNA precursors found in mammals, including humans. The ~22 nucleotide mature miRNA sequence is excised from the precursor hairpin by the enzyme Dicer. This sequence then associates with RISC which effects RNA interference.miR-146 is primarily involved in the regulation of inflammation and other process that function in the innate immune system. Loss of functional miR-146 (and mir-145) could predispose an individual to suffer from chromosome 5q deletion syndrome. miR-146 has also been reported to be highly upregulated in osteoarthritis cartilage, and could be involved in its pathogenesis. mir-146 expression is associated with survival in triple negative breast cancer. References: PMID:26996343.

Members (2):
- MIR146B (microRNA 146b)
- MIR146A (microRNA 146a)

Identifier: HGNC group 1716
Parent terms: subgroup of MicroRNAs (MIR)
